Organism: Homo sapiens
Source: Alliance of Genome Resources disease annotations
Evidence codes: IAGP association of genotype and phenotype; IEA electronic annotation

Associated genes (1):
- ACOX1: implicated via orthology, IEA based on Acox1 (Mmu) | implicated, IAGP

Disease: peroxisomal acyl-CoA oxidase deficiency
A peroxisomal disease that is characterized by hypotonia and seizures in the neonatal period and neurological regression in early infancy that has material basis in homozygous mutation in the ACOX1 gene on chromosome 17q25.1.
Identifier: DOID:0050797
Synonyms: ACYL-COA OXIDASE DEFICIENCY; peroxisomal acyl-coenzyme A oxidase; pseudoneonatal adrenoleukodystrophy; straight-chain ACYL-COA oxidase deficiency
Parent terms: is a autosomal recessive disease; is a adrenoleukodystrophy; is a lipid metabolism disorder; is a peroxisomal disease
